Organism: Homo sapiens
Source: Harmonizome dataset TargetScan Predicted Nonconserved microRNA Targets
Set type: microRNA
Association: target gene-microRNA associations predicted using nonconserved miRNA seed sequences
Measurement: association by computational motif search

Genes (383):
PDCD4, LPIN1, TSPAN11, VKORC1, NCR3LG1, SPMIP6, CORO7, SRRM1, CYP11B2, CLIC6, UBE2E1, FRAS1, RAD51B, POGZ, TBC1D1, PPP4R4, BLVRB, EMC8, NR4A2, SGCB, MAGEC1, AIFM3, COPZ1, OTUD4, RNASE7,
FIZ1, IL1B, KCNJ18, TNFSF15, RELB, ICAM4, ING4, TATDN3, RUFY2, DRC8, SS18L1, SHISA3, KCNJ12, JAML, DACH1, FBLN1, TOB2, ARHGAP26, PTPN2, NLRC5, ADAM23, PRRX2, ITGB4, SNAPIN, ZMYM2,
RNF182, ANO2, THBS2, BATF3, PPP1R16B, RASL11B, BCL2L15, TRIM25, SEZ6, NEUROD2, ANKS6, LRRFIP1, SLC5A9, TPD52L3, USP48, PAX3, UBE2S, LINC03124, UMOD, KLHDC7A, MUM1, LSS, RAB1B, LUC7L2, MRTFA,
PHKG1, ITPKA, CDRT15P3, ZDHHC3, HOXD10, CYC1, CARINH, PPM1B, SLC25A18, MYL9, CATSPER2, TWIST2, WDPCP, KCNT1, RBAK, ARRDC1-AS1, PINK1, GAS1, BCL2L11, GALE, IRAG1, SAMD4B, NR0B2, PEX14, NSMF,
PCBP4, FAM161B, PASD1, ZFP62, ADRA2C, TLR4, MED8, SETD4, FAM89B, CDX1, ADRB3, CPEB1, GLRA1, CHPF, SCD5, RBPJL, CNGA2, TTYH1, RNF40, NPDC1, MGAT1, RAMP1, ARRDC2, SHISA7, NRSN2,
IFITM10, TRAM2, STAT2, COL4A3, USH1G, E2F4, NOX5, TSSC4, UNC13A, DHCR24, GABARAPL1, PTPN5, LRRC4, SPAG7, FOXF2, HGSNAT, ZNF414, HOXB13, NSUN5, ID1, PHF24, TMPO, TRH, ADCY6, DNASE1L2,
MYORG, PYCR3, ZNF384, PIEZO2, CCR10, PRAMEF1, KY, PTPN3, PIP4K2B, ASIC4, AP4M1, SREBF2, CYB561D1, RAB3GAP1, XPO7, C21orf58, TEPSIN, PFDN1, WHRN, NR2E1, AQP1, TOMM34, PAK6-AS1, DTX3, GRSF1,
TIPE1, TMEM106A, CSMD2, STEAP3, NFIC, MBD6, SOX8, MPP7, MYOG, MADD, PUS7L, PATE2, ADARB2, ATP6V1E1, SLC25A22, PRAMEF14, EGLN2, UGT3A1, STRADB, CSAD, DHRS12, LOC400736, ALG1, WNT3, SEPTIN3,
IPCEF1, PDK1, CD177, PDE4B, ABHD2, BLTP3A, TNFRSF10C, ARHGEF17, IP6K3, TTBK1, ARHGEF4, SCN1B, FOXRED2, CRHR1, XKR7, HM13, NOTCH1, ZFPM1, TBC1D17, EVA1B, ZCCHC14, PTGFR, MYO1B, ADH5, MFNG,
SEMA3A, PAX8, TSPYL6, SREBF1, PODNL1, NEURL1, TMEM151B, HMGB3, KCNK15, WDR81, ATOSB, PLCB4, GSG1, ARHGEF16, JAK3, MAP7D3, TMEM63C, LONRF1, POM121, PRAMEF19, TTC39B, ALDH4A1, ZNF497, POM121C, MIMS2,
OVOL1, LOC391003, ATP2A3, GDF7, AKAP6, PLEKHG5, NR5A1, EDC3, ARMC6, SAXO2, FADS6, GBGT1, ENTPD6, DDX4, EMID1, ASPNAT, GRAMD4, SLC1A2, ADCY5, PACS1, PDE4C, ISY1-RAB43, SNAP29, MIP, RAB43,
DGCR2, DNAJB12, COPS7B, CADM4, SUPT16H, C3orf18, RAP1GAP, RALGAPA2, ARL8A, ADCY9, TEX261, SPTBN4, PITPNM3, AIF1L, NAB2, IL10RA, FOXJ1, BOLL, SPTB, FIBCD1, ST6GAL1, EPHB4, GSG1L, TLCD3B, AGAP2,
PLD1, CTBP1, RAD18, PGP, MDFI, C10orf67, GUCA1B, CABP4, GTPBP8, TTC5, GALNT2, MOCS1, PLPP3, TEF, CLCA1, HINT3, TRPM5, ZDHHC15, AHNAK, NFYA, TRABD, NKAIN4, GATA4, PDPN, CCDC3,
VAV2, NAT9, METTL15, PDLIM2, B4GALT1, MANBAL, DRAM1, KCNQ3, NCOR2, NACC2, LINGO1, ATG12, UST, FBRS, YIF1B, TRAF7, MYF5, MEX3D, CACNG8, PRXL2C, E2F6, TOMM40, ZFYVE28, SERPINA5, MBOAT2,
RHOF, SPATA9, DSG1, ARHGAP35, ADGRF3, COL4A4, ZNF629, FOXK1, PLXDC1, TMEM63A, GPR132, FAM135B, ZNF510, SNTN, ZNF792, TMPRSS15, POLA1, ABCC5, LRRC41, RASGEF1A, SIK2, INO80, IKZF4, SHB, TTYH3,
SRRM4, BAHD1, GCLM, EN2, CD86, FAM131B, BRD3, ALDH8A1

Set: hsa-miR-4313
Link: http://www.targetscan.org/cgi-bin/targetscan/vert_70/targetscan.cgi?mirg=hsa-miR-4313
